Gene set: PMC9288051-13046 2022 2428 MOESM4 ESM.xlsx-Super Enhancers In AML1-CLOSEST GENE RUNX1
Species: Homo sapiens
Database: Enrichr library Rummagene transcription factors
Study: PMC9288051
Set type: gene sets mined from supplementary tables of open-access papers
Resource: https://rummagene.com/

Genes (201):
ABHD15, ACSF3, ACTB, ACTG1, ADAM8, ADCY7, AKNA, ANKRD13D, ANP32A, ANP32B, ANP32CP, APBA2, APOLD1, ARHGAP22, ARID1A, ARID1B, ARID3A, AZIN1, BAZ1A, BCL11A, BCL3, BCL7A, BCL9L, BCOR, BID,
CARD19, CBFA2T3, CCDC97, CD7, CDK6, CDKN2C, CERK, CHST13, CNN2, CPEB2, CPT1A, CSNK1G2, CTBP2, CTDSP1, CTDSP2, CTSD, CXXC5, DAP3, DAZAP1, DNAAF2, DNAJB12, DNAJB6, DNMT3A, DOT1L, EGFL7,
EGLN1, EGLN2, EHBP1L1, ELF2, FAAP20, FAM78A, FBRSL1, FBXL20, FLI1, FLNA, FMNL1, FOXP1, GAD1, GATD3, GFI1, GFI1B, GIGYF1, GNA12, GNA15, GNAI2, GNAS, GPBP1, GPR132, GRAMD4, GSE1,
H1-8, H3C13, H3C14, H3C15, HIVEP2, HMGA2, HOXA6, HOXA7, HOXA9, HOXB7, HOXB8, HSPG2, IER2, IFITM2, IFITM3, IFT140, IGF1R, IGF2BP3, INTS1, IQSEC1, IRX1, IRX3, IRX5, ITGB2, ITPKB,
KDM6B, KLF16, KLHL21, KMT2D, LFNG, LGMN, LIMD2, LSP1, LYL1, MACF1, MAGIX, MAML3, MAMLD1, MAN2A2, MAP3K1, MAPK8IP3, MEIS2, MEPCE, METTL2A, METTL2B, MEX3B, MIDN, MKNK2, MLLT6, MNT,
MYB, NCLN, NCOR2, NFATC1, NFIX, NME3, NR4A2, NRROS, OAZ1, PHF12, PHF2, PIEZO1, PIM3, PLEC, PLXNB2, PLXNC1, PNMA1, PPP1R9B, PRDM16, PTBP1, PTMA, PWWP2B, RAI1, RALGDS, RARA,
RASGRP2, RBM38, RFX1, RIPK1, RNF220, RNPEPL1, RUNX1, SH2B3, SH3BP2, SKIDA1, SLC16A3, SLC45A4, SLCO4A1, SMARCA2, SNAI3, SOBP, SOX4, SPEN, SPI1, SPPL2B, SQSTM1, SSBP4, STK11, TAL1, TBCC,
TBX2, TEX44, TMEM270, TNFRSF1A, TNRC18, TRABD, TRAPPC3, TRIM8, TSC22D2, TTYH3, UBTF, UQCRH, UQCRHL, UTRN, VARS1, VASP, ZBED4, ZBTB7A, ZBTB7B, ZC3H4, ZFP36, ZFP36L2, ZMIZ1, ZNF217, ZNF521,
ZNF750
